MLH3 (Saccharomyces cerevisiae): relations recorded in curated interaction databases

MLH3 interacts with CCR4 (BioGRID) [PMID 29158339]; LSP1 (IntAct/BioGRID) [PMID 18719252]; MLH1 (IntAct/BioGRID) [PMID 9770499, 10570173, 12529393, 18505871, 23435383, 24403070 and 3 more]; TEP1 (IntAct/BioGRID) [PMID 11805837].
MLH3 is in a complex with MLH1 (IntAct) [PMID 14681455].